Nicotiana alata: curated Gene Ontology annotations
Source: UniProt-GOA
Evidence codes: IDA direct assay; IEP expression pattern

1,8-cineole synthase activity (molecular function, GO:0102313)
- TER (Terpineol synthase, chloroplastic): enables, IDA PMID:21527560

myrcene synthase activity (molecular function, GO:0050551)
- TER: enables, IDA PMID:21527560

sabinene synthase activity (molecular function, GO:0080015)
- TER: enables, IDA PMID:21527560

circadian rhythm (biological process, GO:0007623)
- TER: involved in, IEP PMID:21527560

green leaf volatile biosynthetic process (biological process, GO:0010597)
- TER: involved in, IDA PMID:21527560

limonene biosynthetic process (biological process, GO:0046250)
- TER: involved in, IDA PMID:21527560

terpenoid biosynthetic process (biological process, GO:0016114)
- TER: involved in, IDA PMID:21527560
